PMC7893038-41598 2021 83450 MOESM3 ESM.xlsx-DBP Baseline TRANS-GENE DBP
Homo sapiens, Enrichr library Rummagene transcription factors

Study: PMC7893038
Set type: gene sets mined from supplementary tables of open-access papers
Resource: https://rummagene.com/

Genes (23):
- ACE (angiotensin I converting enzyme)
- AIG1 (androgen induced 1)
- BNC2 (basonuclin zinc finger protein 2)
- CEP164 (centrosomal protein 164)
- CHIC2 (cysteine rich hydrophobic domain 2)
- COLEC11 (collectin subfamily member 11)
- FN1 (fibronectin 1)
- FOXC1 (forkhead box C1)
- FOXD1 (forkhead box D1)
- H2AC4 (H2A clustered histone 4)
- H2AC8 (H2A clustered histone 8)
- IGFBP3 (insulin like growth factor binding protein 3)
- KIAA1755 (KIAA1755)
- LDAH (lipid droplet associated hydrolase)
- MYO1E (myosin IE)
- NEURL3 (neuralized E3 ubiquitin protein ligase 3)
- PAPPA2 (pappalysin 2)
- PLXDC2 (plexin domain containing 2)
- PROM1 (prominin 1)
- SLX4IP (SLX4 interacting protein)
- TNRC6B (trinucleotide repeat containing adaptor 6B)
- ULK4 (unc-51 like kinase 4)
- UMODL1 (uromodulin like 1)
